# positive regulation of cytokine production

Organism: Sus scrofa
Source: Gene Ontology annotations
Aspect: biological process
Evidence codes: IBA biological aspect of ancestor; IEA electronic annotation; ISS sequence or structural similarity

Any process that activates or increases the frequency, rate or extent of production of a cytokine.

Genes annotated directly (7):
- CASP1 (caspase 1): involved in, IEA; ISS
- IL15 (interleukin 15): involved in, IBA
- IL21 (interleukin 21): involved in, IBA; IEA
- IL33 (interleukin 33): involved in, IBA
- LURAP1 (leucine rich adaptor protein 1): involved in, IBA; IEA
- SOD1 (superoxide dismutase 1): involved in, IEA; ISS
- STING1 (stimulator of interferon response cGAMP interactor 1): involved in, ISS; IEA

Genes annotated directly: involved in, IEA (33):
ADRA2A AGPAT1 AGT ARFGAP2 BATF C1QTNF3 CADM1 CCDC88B CD14 CD276 CLEC5A EREG FADD FGR GLMN HAVCR2 HHLA2 HILPDA HTR2B IFNG IL10 IL17F IL1A IL26 INS
MIF NFAM1 PLA2R1 RIPK2 TLR9 TMIGD2 TNF TXK

Further genes annotated to more specific terms (236):
GAPDH, BRCA1, DENND1B, LY9, CCL3L1, ADAM10, TRAF2, PLCG2, ISL1, DHX9, TYROBP, SERPINE1, HPSE, STOML2, IKBKE, DHX33, AIRE, TICAM2, JAK2, USP22, POLR3F, PBLD, ZFPM1, ADIPOQ, PRL,
CD81, SLAMF6, SCIMP, CSF2, TLR7, CD40LG, TRAF3IP3, EPHB2, RNF135, C3AR1, IL17D, CD74, ELANE, LAPTM5, ZCCHC3, HYAL2, STAT5A, USP50, MALT1, IL17REL, IL4, TRIM28, SPHK2, LTB, PANX1,
IFIH1, SEMA7A, PLA2G1B, PYCARD, FCER1G, EIF2AK3, C5, HSPD1, HIF1A, CD274, PSEN1, CEBPG, MIR324, KIT, TMED10, IRF5, RIOK3, TBK1, RAB7B, TRIM65, RAB1A, ANXA1, IL1R1, IL9, ATP6AP2,
IL1B, INAVA, LOC110260995, GSDMD, TLR4, TOMM70, ARFGEF2, F2R, KPNA2, TRIM16, A0A8D1E428, LUM, AKIRIN2, LOC110260307, ADAM17, RIGI, IL27, IL12A, CD6, PANX3, FERMT1, MAVS, CLU, IL23A, IL12RB2,
ARNT, ZP3, TLR1, SETD2, SPTBN1, MDK, MAPK13, SECTM1, DHX35, SULF2, EGR1, TICAM1, POLR3A, HSPB1, IL1RAP, LACC1, CD34, IL7, SLAMF1, HMGB2, CLNK, CHI3L1, XIAP, CARD11, PDE4B,
DHX58, IL17RB, POU2F2, IL23R, IL13, IL17RA, RIPK1, TLR8, LBP, PTPN11, IRF7, CHIA, CLEC7A, STAT5B, CHUK, CSF1R, C3, ISG15, PTPN22, CGAS, RARA, SETD4, NMBR, TLR6, LEP,
POLR3D, THBS1, MYD88, GDF2, RSAD2, ALOX15B, TGFB1, AFAP1L2, TRAF6, PRKCQ, CYP1B1, CD244, DDX21, APP, TIGIT, UAP1, PHB1, TBX21, CYBA, POLR3B, CD28, CCR2, IL29, AGER, PRKD2,
IRF1, ATF4, SELENOK, C1QTNF4, WNT5A, SYK, AZU1, SULF1, TIRAP, FRMD8, NOS2, TRIM15, OAS2, POU2AF1, ZNF580, TWIST1, TRIM6, IL2, RELA, LPL, XCL1, CD2, OAS1, MAPK14, GBP5,
LAMTOR5, IRAK1, IL18, STAT1, IL18R1, PTPRC, LOC100737180, TLR3, ARRDC4, GATA4, CD226, DDX3X, C5AR1, HSP90AA1, MMP12, NMB, ADCYAP1, ZBTB7B, IL12B, MMP8, IRF3, IL33R, IL6, P2RX7, SCRIB,
TREM2, F2RL1, GATA3, NR1H4, NOX1, DUOX1, IRF4, ARHGEF2, POLR3C, TLR2, PANX2

Identifier: GO:0001819
Synonyms: up regulation of cytokine production; up-regulation of cytokine production; upregulation of cytokine production
Parent terms: is a regulation of cytokine production; is a positive regulation of gene expression; is a positive regulation of multicellular organismal process
Regulates: positively regulates cytokine production
Child terms with annotated genes: positive regulation of cytokine production involved in immune response (34); positive regulation of vascular endothelial growth factor production (22); positive regulation of type I interferon production (62); positive regulation of chemokine production (42); positive regulation of granulocyte macrophage colony-stimulating factor production (7); positive regulation of type II interferon production (36); positive regulation of interleukin-1 production (34); positive regulation of interleukin-10 production (20); positive regulation of interleukin-12 production (20); positive regulation of interleukin-13 production (6); positive regulation of interleukin-15 production (1); positive regulation of interleukin-17 production (13); positive regulation of interleukin-18 production (1); positive regulation of interleukin-2 production (18); positive regulation of interleukin-23 production (5); positive regulation of interleukin-4 production (10); positive regulation of interleukin-5 production (5); positive regulation of interleukin-6 production (57); positive regulation of interleukin-8 production (38); positive regulation of transforming growth factor beta production (3); positive regulation of cytokine production involved in inflammatory response (13); positive regulation of macrophage colony-stimulating factor production (2); positive regulation of tumor necrosis factor superfamily cytokine production (55); positive regulation of endothelin production (1)
